foveal hypoplasia 2
Mus musculus, Alliance of Genome Resources disease annotations

A retinal disease characterized by foveal hypoplasia with decreased visual acuity and nystagmus that has material basis in homozygous or compound heterozygous mutation in the SLC38A8 gene on chromosome 16q23.3. Optic nerve decussation defects and anterior segment dysgenesis are also frequently seen.

Identifier: DOID:0070531
Synonyms: FHONDA; FOVEAL HYPOPLASIA 2 AND OPTIC NERVE MISROUTING WITH OR WITHOUT ANTERIOR SEGMENT DYSGENESIS; FOVEAL HYPOPLASIA 2 WITH OR WITHOUT OPTIC NERVE MISROUTING AND/OR ANTERIOR SEGMENT DYSGENESIS; Foveal Hypoplasia and Anterior Segment Dysgenesis; FOVEAL HYPOPLASIA AND OPTIC NERVE MISROUTING WITH OR WITHOUT ANTERIOR SEGMENT DYSGENESIS; FOVEAL HYPOPLASIA - OPTIC NERVE DECUSSATION DEFECT - ANTERIOR SEGMENT DYSGENESIS SYNDROME
Parent terms: is a autosomal recessive disease; is a retinal disease; is a Foveal Hypoplasia; is a Eye Abnormalities
Evidence codes: IEA electronic annotation; TAS traceable author statement

Associated genes (1):
- Slc38a8 (solute carrier family 38, member 8): implicated via orthology, IEA based on SLC38A8 (Hsa) | implicated, TAS (Slc38a8<em1Lmon>) PMID:37862028
